Peripheral Arterial Diseases
Homo sapiens, Enrichr library DisGeNET

Set type: genes associated with a disease
Resource: https://www.disgenet.org

Genes (124):
CD36, IPO5, CCND1, AAAS, APOB, CX3CR1, CYP2B6, EIF2AK2, F2, TLR4, DHX40, LDLR, PRH2, UGT1A1, MMP2, CXCL12, JAG1, PPP4R2, JAK2, HGF, TNFRSF1B, PADI4, P2RY12, CRISP2, NOS3,
BMP8A, PPP2R2C, APOH, ANGPT2, CYBA, OSBPL10, VEGFA, ZYG11B, CYP2C19, APP, WDTC1, UTRN, MPO, WWOX, CD34, AGTR1, DPP4, CHRNB4, LIPC, VIT, CASR, MTHFD1L, PPIEL, TLR10, CNOT4,
TCF7L2, ADAMTS7, LPA, IL6, PAQR8, CRP, GNB3, CNNM1, CYP1A2, PON3, BLM, BMP2, SPRTN, EEF1A2, AAA1, HIF1A, CS, F5, IL10, TLR2, SCARB1, WRN, AGT, LRRTM4, CD14,
FLT1, ATF3, PPARGC1A, RBFOX1, FGF1, TRIM63, APOE, YBX3, MTHFR, ADD1, ANGPT1, PRSS55, THBS1, SPZ1, PON1, FOXO1, SELENOP, CHRNA3, ABO, SSAV1, FGB, EDN1, RENBP, UGDH, FAP,
F8, CCL2, FGF2, NSMCE1, CHI3L1, F12, ATXN2, UBAC2, F3, SLC35G1, ANTXR1, LPL, RAP2A, CXCL8, ACE, PECAM1, NPY, TNF, F7, COX8A, APOA1, NAT2, PCSK9, AGGF1
